NEFL (Homo sapiens): relations recorded in MSigDB transcription factor motif sets

NEFL has its expression controlled by EGR1; EGR2; EGR3; KLF12; PITX2.